Organism: Rattus norvegicus
Source: Rat Genome Database disease ontology annotations
Evidence codes: ISO sequence orthology; ISS sequence or structural similarity

Genes annotated directly (1):
- Diaph3 (diaphanous-related formin 3): ISO from CTD; ISO from OMIM; ISO from ClinVar PMID:17576681; 1 more

Disease: autosomal dominant auditory neuropathy 1
An autosomal dominant nonsyndromic deafness characterized by preservation of outer hair cell function and abnormal or absent auditory brainstem responses that has material basis in heterozygous mutation in the DIAPH3 gene on chromosome 13q.
Identifier: DOID:0060690
Synonyms: auditory neuropathy, nonsyndromic dominant; AUNA1; DIAPH3-RELATED CONDITION; NSDAN
Parent terms: is a autosomal dominant nonsyndromic deafness; is a Auditory Neuropathy
